Organism: Canis lupus familiaris
Source: Gene Ontology annotations
Aspect: biological process
Evidence codes: IEA electronic annotation

Genes annotated directly (2):
- CCR7 (C-C motif chemokine receptor 7): involved in, IEA
- F2RL1 (F2R like trypsin receptor 1): involved in, IEA

GO term: mature conventional dendritic cell differentiation
The process in which antigen-activated dendritic cells acquire the specialized features of a mature conventional dendritic cell. Mature conventional dendritic cells upregulate the surface expression of MHC molecules, chemokine receptors and adhesion molecules, and increase the number of dendrites (cytoplasmic protrusions) in preparation for migration to lymphoid organs where they present antigen to T cells.
Identifier: GO:0097029
Parent terms: is a myeloid leukocyte differentiation; is a dendritic cell differentiation
